# hereditary diffuse gastric cancer

Organism: Homo sapiens
Source: Alliance of Genome Resources disease annotations
Evidence codes: IAGP association of genotype and phenotype

A diffuse gastric cancer that is characterized by characterized by the development of diffuse (signet ring cell) gastric cancer at a young age, associated with germline heterozygous mutations of CDH1, MAP3K6 and CTNNA1 genes.

Associated genes (1):
- CDH1 (cadherin 1): implicated, IAGP

Identifier: DOID:0080764
Synonyms: CDH1-RELATED DIFFUSE GASTRIC AND LOBULAR BREAST CANCER SYNDROME; DGLBC; DIFFUSE GASTRIC AND LOBULAR BREAST CANCER SYNDROME; familial diffuse gastric cancer; GASTRIC CANCER, FAMILIAL DIFFUSE BREAST CANCER, LOBULAR; HDGC
Parent terms: is a autosomal dominant disease; is a diffuse gastric cancer
